vesicle cargo loading
Danio rerio, Gene Ontology annotations

The formation of a macromolecular complex between the coat proteins and proteins and/or lipoproteins that are going to be transported by a vesicle.

Identifier: GO:0035459
Synonyms: cargo loading into vesicle; cargo selection
Parent terms: is a transport; part of vesicle-mediated transport
Child terms with annotated genes: COPII-coated vesicle cargo loading (6)
Aspect: biological process
Evidence codes: IBA biological aspect of ancestor

Genes annotated directly (1):
- mia3 (MIA SH3 domain ER export factor 3): involved in, IBA

Further genes annotated to more specific terms (6):
sec23a, sec23b, sec24a, sec24d, sec31a, si:dkey-9k7.3
